Organism: Xenopus tropicalis
Source: Gene Ontology annotations
Aspect: biological process
Evidence codes: IMP mutant phenotype

Genes annotated directly (2):
- ctnnd1 (catenin delta 1): acts upstream of or within, IMP PMID:32196547
- hmgn1 (high mobility group nucleosome binding domain 1): acts upstream of or within, IMP (part of neural crest cell migration) PMID:34478234 | involved in, IMP (part of neural crest cell migration) PMID:34478234

Further genes annotated to more specific terms (3):
- nipbl (NIPBL, cohesin loading factor)
- pdgfra (platelet derived growth factor receptor alpha)
- rac1 (Rac family small GTPase 1)

GO term: cranial skeletal system development
The process whose specific outcome is the progression of a cranial skeletal system over time, from its formation to the mature structure. The cranial skeletal system is the skeletal subdivision of the head, and includes the skull (cranium plus mandible), pharyngeal and/or hyoid apparatus.
Identifier: GO:1904888
Parent terms: is a animal gross anatomical part developmental process
Child terms with annotated genes: embryonic cranial skeleton morphogenesis (3)
